Organism: Homo sapiens
Source: ChEA3 tissue library, prostate
Content: genes co-expressed with the factor in samples of this tissue

Co-expressed genes (300):
LHX5, MAFA, RP11-159J3.1, H2AZP5, CTD-3020H12.3, MTCO1P42, EBI3, SLC6A2, RP11-259P6.3, H2BC10, WNT3A, GPS2P1, UNC13D, AL133244.1, CHCHD2P8, FIBCD1, RP5-961K14.1, H3C8, RP11-775L16.1, CNN2P4, GIP, FGD1, KRT79, ARSI, RP11-203F10.1,
CST6, RPS2P39, OR52B4, RP11-436J20.1, CGB8, KRT33B, LA16C-60G3.5, Z98941.1, APCDD1L, CXorf51A, RP11-769N21.2, GAST, RP11-362I1.2, NPBWR1, RPSAP57, TINAGL1, RP11-502M1.1, KRT33A, BDKRB2, TMEM235, VN1R10P, KRTAP19-6, KHDC1L, APOBEC3G, AC008069.2,
H1-1, COX6CP4, RP11-622J9.1, PLA2G15, RP5-947P14.2, KRTAP4-8, CARD11, PPP1R26P4, OR2H4P, RP11-146D12.5, CTD-2593A12.4, RP11-1081L13.3, DEFB105B, NPIPB1P, RP1-274L7.3, ECM1P1, RP1-232L24.4, RP11-348A7.1, SLC17A1, RP11-393N21.1, RP11-174E22.2, ART2BP, OR5H5P, RP11-312B18.1, RP11-1396O13.22,
CTB-60B18.15, AC011998.4, OR4V1P, CTB-186H2.2, IGLVV-66, RP11-795A2.3, TRAV7, RP11-241N4.2, SLC9B1P1, WNT10A, CATSPERZ, OR5AL2P, PRR5L, KRTAP10-4, RP11-180I4.1, OR2M3, CASP3P1, AGAP2, RPL19P18, OR9I1, SIGLEC30P, AC016700.4, OLFML2A, RP11-864G5.8, SLC5A4P1,
LCE1C, RP11-432M8.10, RP11-339B21.8, RCC2P3, KLK6, GLRA4, INAVA, RP11-182E14.1, RP11-434D2.11, RP11-128A6.3, RP11-329N22.2, MTCO3P40, HCAR2, C2CD4C, RP11-131J4.12, RP11-5P18.3, PRM3, RP5-1119A7.11, RPL7AP3, NGB, TRAV9-1, RP1-249C1.1, RPL13AP, RP11-266I3.9, OR7D4,
ZNF488, KATNBL1P5, SERPINH1, ZNF133, ASH2LP1, HLA-H, KRT8P39, RP11-302K17.4, MAPK6P2, PLAU, NKX1-2, RP11-434C1.6, CTD-2613O8.1, ADAMTS14, OPRL1, VSTM5, DCAF4, ANOS1, ZSWIM8, ADAM20P3, FMO11P, HOXB3, RP11-306I1.1, RP11-325K19.3, PRSS59P,
ZNF92P1Y, DPRX, CDC50CP, TBC1D3P4, CTB-179I1.2, RP11-412B14.2, GALNT6, WI2-88277B6.1, ELL2P3, RP11-274J15.2, ANKRD54P1, CCR12P, NUP210P1, MTND6P25, RP11-357J22.1, RP11-216N14.10, PXDN, AL590763.16, RP11-366M4.18, SUB1P4, CTC-339O9.2, CALHM3, RP11-56P9.11, AC005351.1, CCDC187,
MYH6, TMPOP1, CTC-499B15.1, ETNK2, KRT8P26, CCNQ, RP11-466J24.1, TRAJ20, LKAAEAR1, GDPD5, RP11-51L5.4, RPP40P2, CACNG1, RP11-1166P10.1, RPL23AP86, SIGLECL1, PHB1P8, PTK7, MANSC4, CGB7, ZFYVE1, CSN1S2AP, RPS2P28, CCER1, ADAM12,
CFAP77, CH17-128G5.1, STRA6, RPS10P18, EFNB3, LGALS3BP, RP6-149D17.1, RP11-14J7.7, ELOCP12, ELOCP6, PSMB8, KRT86, RP1-20N18.10, LL22NC03-84E4.13, DRAXINP1, ASNSP3, RP11-107C16.2, PRUNE1P1, TRIM6-TRIM34, IFI35, TRAJ53, RP11-719K4.3, ANKRD30BP1, NTF6B, HOXB2,
DUSP13B, XYLT2, OR2T7, GSDMD, EVA1A, CTC-329H14.1, DNTT, MSMP, CNN2, AC005822.1, FAM20C, MTND4P18, ACSF2, EXT1, KYNUP2, CCDC8, OR1S2, FAM25C, H2BP1, POM121L10P, RP6-186E3.1, BASP1P1, RP11-1H8.4, H2BC6, HOXA11,
SLC25A5P9, H2BC9, ALPP, LOXL1, CH17-12M21.1, SOCS5P1, CARHSP1, H1-3, OR4C13, H3C3, KRT35, PRMT5P1, EDAR, KLC3, COL6A1, CLDN9, BCAR3, RP11-336N8.2, PGS1, AC007136.1, CPA5, PLEKHG3, ST3GAL4, NDUFA5P12, C10orf55,
RP11-325M4.2, DUS2, ULBP2, VN1R64P, RECQL5, ABCB10P4, CHST7, KIF7, RP11-810P12.1, STK25P1, AC005008.3, CYBA, SLC44A3-AS1, RP11-191A15.4, OS9, CRABP2, OR4F8P, ADAM19, AC144838.2, TMEM265, TBC1D2B, PRKACG, SAPCD2P2, TRIM9, YPEL4

Transcription factor: LBX1 (ladybird homeobox 1)
